Organism: Homo sapiens
Source: Harmonizome dataset HMDB Metabolites of Enzymes
Set type: metabolite
Association: protein-metabolite associations by manual literature curation
Measurement: association by literature curation

Genes (34):
APOE, SLC27A1, MOGAT2, LIPE, PNPLA4, LIPF, CETP, MOGAT3, PNLIPRP1, CD36, CPT1A, LIPC, APOC3, LIPA, APOA1, DGAT2, APOA4, LIPG, CES1, CPT1B, P4HB, DGAT1, MGLL, CEL, PNLIPRP2,
APOB, PNPLA3, CPT2, APOA5, MOGAT1, MTTP, PNLIP, LPL, PLB1

Set: TG(20:1(11Z)/18:3(9Z,12Z,15Z)/20:3n6)
Link: http://www.hmdb.ca/metabolites/HMDB50744
